Organism: Schizosaccharomyces pombe
Source: PomBase single-locus phenotype annotations

Genes whose perturbation gives this phenotype (20):
- iss10 (protein Iss10): iss10delta (deletion, transcript expression level) PMID:23980030; iss10delta (deletion, cell growth assay) PMID:36002457; iss10delta (deletion, transcript expression level) PMID:42420319; 2 more
- iss9 (nuclear export factor): iss9delta (deletion, transcript expression level) PMID:23980030
- mmi1 (YTH family RNA-binding protein Mmi1): mmi1delta (deletion, quantitative PCR) PMID:33536434; mmi1delta (deletion, transcript expression level) PMID:22144463; mmi1delta (deletion, transcript expression level) PMID:25989903; 11 more
- rrp6 (exosome 3'-5' exoribonuclease subunit Rrp6): rrp6delta (deletion, transcript expression level) PMID:28841135; rrp6delta (deletion, transcript expression level) PMID:22144463; rrp6delta (deletion, transcript expression level) PMID:25989903; 1 more
- erh1 (protein erh1): erh1-I11R,L13R (amino_acid_mutation, Not assayed or wild type, transcript expression level) PMID:31974447; erh1delta (deletion, transcript expression level) PMID:23980030; erh1delta (deletion, transcript expression level) PMID:26942678
- ago1 (argonaute): ago1delta (deletion, transcript expression level) PMID:42420319
- ubr1 (N-end-recognizing protein, UBR ubiquitin-protein ligase E3 Ubr1): ubr1delta (deletion, transcript expression level) PMID:28841135
- pab2 (poly(A)-binding protein Pab2): pab2delta (deletion, transcript expression level) PMID:20512112; pab2delta (deletion, transcript expression level) PMID:22144463; pab2delta (deletion, transcript expression level) PMID:25989903
- tgs1 (RNA methyltransferase Tgs1): tgs1delta (deletion, transcript expression level) PMID:42420319
- red5 (zinc finger CCCH domain-containing protein): red5-2 (amino_acid_mutation, Not assayed or wild type, cell growth assay) PMID:27365210; red5+ (wild_type, Knockdown, transcript expression level) PMID:24713849
- rhn1 (RNA polymerase II transcription termination factor): rhn1delta (deletion, transcript expression level) PMID:23980030
- rna15 (RNA-binding protein): rna15-ts10 (unknown, Not assayed or wild type, transcript expression level) PMID:20512112
- red1 (protein Red1): red1delta (deletion, transcript expression level) PMID:23980030; red1delta (deletion, cell growth assay) PMID:36002457; red1delta (deletion, transcript expression level) PMID:22144463; 6 more
- mei2 (RNA-binding protein Mei2): mei2-SATA (amino_acid_mutation, Overexpression, transcript expression level) PMID:16823445; mei2+ (wild_type, Overexpression, transcript expression level) PMID:28841135; mei2-NLS (fusion_or_chimera, Overexpression, transcript expression level) PMID:16823445
- mot2 (CCR4-Not complex subunit Mot2): mot2delta (deletion, quantitative PCR) PMID:40185772; mot2delta (deletion, transcript expression level) PMID:28841135; mot2delta (deletion, quantitative PCR) PMID:33536434
- pla1 (mRNA cleavage and polyadenylation specificity factor poly(A) polymerase Pla1): pla1-ts37 (unknown, Not assayed or wild type, transcript expression level) PMID:20512112
- dis3 (3'-5' exoribonuclease subunit Dis3): dis3-ts4 (unknown, Not assayed or wild type, transcript expression level) PMID:20512112
- pac1 (double-strand-specific ribonuclease Pac1): pac1-A342T (amino_acid_mutation, Not assayed or wild type, transcript expression level) PMID:42420319
- mtl1 (exosome RNA helicase subunit Mtl1): mtl1+ (wild_type, Knockdown, transcript expression level) PMID:24713849; mtl1-17 (unknown, Not assayed or wild type, transcript expression level) PMID:25989903
- fal1 (ATP-dependent RNA helicase): fal1delta (deletion, cell growth assay) PMID:27365210

Phenotype: increased level of DSR-containing meiotic gene mRNA during vegetative growth
A cell phenotype observed in the vegetative growth phase of the life cycle in which the amount of one or more RNAs that are normally expressed during the meiotic cell cycle, and that contain determinant of selective removal (DSR) sequences, measured in a cell is higher than normal (i.e. higher than observed in wild-type cells during vegetative growth).
Identifier: FYPO:0002960
Synonyms: increased level of DSR-containing meiosis gene mRNA during vegetative growth; increased level of DSR-containing meiotic gene RNA during vegetative growth; increased level of DSR-containing meiotic gene transcripts during vegetative growth; increased level of DSR-containing meiotic nuclear division gene mRNA during vegetative growth
Parent terms: is a increased level of meiotic gene mRNA during vegetative growth
